# Klumpke paralysis

Organism: Homo sapiens
Source: Enrichr library Rare Diseases AutoRIF ARCHS4 Predictions
Set type: genes associated with a disease
Resource: https://amp.pharm.mssm.edu/geneshot/

Genes (200):
ABCC1, ABCD1, ACIN1, ACSL1, AGPAT3, AKT1, AKT1S1, ALDH4A1, ANAPC2, ANXA11, AP1B1, AP5B1, AP5Z1, APH1A, ARAP1, ARFGAP1, ARHGAP31, ARHGEF10L, ARHGEF11, ARHGEF2, ARL8A, ATRN, ATXN2L, ATXN7L3, BAG6,
BCL3, CAMTA2, CAPNS1, CAPZB, CD68, CD81, CEBPB, CHMP4B, CHPF2, CIC, CLASRP, CLCN7, CLPTM1, CMTR1, CSNK1G2, CTDSP1, CTSZ, DENND5A, DNM2, DOT1L, EHBP1L1, EHD1, ELF4, ELL, EML3,
ENG, EPHX1, ERF, FBRS, FCGRT, FLII, FOSL2, FURIN, GAA, GAK, GANAB, GNAI2, GNB2, GRAMD1A, GRINA, GRN, H6PD, HDLBP, HIRA, HS1BP3, ICAM1, IGF2R, INF2, INPPL1, INTS1,
ISY1-RAB43, KDM5C, KHNYN, KLF16, LAMB2, LAMP1, LASP1, LMF2, LRP1, LRP10, MAN2B1, MAPKAPK2, MED15, METRNL, MGAT1, MGRN1, MINK1, MOGS, MYH9, MYO9B, NACC2, NAGLU, NCOR2, NDST1, NFE2L1,
NFKB2, NINJ1, NOP9, NUCB1, OGFR, P4HB, PACSIN2, PBX2, PC, PFKFB3, PHC2, PHRF1, PICALM, PIM3, PIP5K1C, PLEKHM2, PLEKHO2, PLXNB2, PLXND1, PNPLA6, PPARD, PPP1R12C, PPP1R9B, PPP6R1, PPP6R2,
PRKACA, PRRC2A, PSAP, PTPN23, PXDC1, RAB35, RAB5C, RALGDS, RAPGEF1, REXO1, RRBP1, RUSF1, RXRA, SBF1, SBNO2, SCAF1, SCYL1, SDF4, SEC61A1, SEPTIN9, SH3BP5L, SIRPA, SLC12A4, SLC15A3, SLC38A10,
SLC39A7, SLC4A2, SLC66A2, SMG5, SNRNP70, SNX9, SORBS3, SPSB1, SRC, STK40, SUN2, SUPT6H, SZRD1, TAOK2, TBC1D2B, TBC1D9B, TFE3, TGFB1, TGOLN2, TICAM1, TLN1, TMBIM1, TMEM127, TMEM259, TMEM63B,
TNFRSF1A, TNIP1, TNS3, TOM1, TPCN1, TRIM25, TRIP10, TSPAN4, TTYH3, UNC93B1, UPF1, USF2, USP19, VASP, WDR1, WDR81, WDTC1, XAB2, ZC3H12A, ZC3H7B, ZDHHC5, ZNF710, ZNF865, ZSWIM8, ZYX
